Gene list: Angiocentric glioma ORPHA:251671
Species: Homo sapiens
Database: Enrichr library Orphanet Augmented 2021
Set type: genes associated with a disease
Resource: http://www.orphadata.org/

Genes (102):
ACAP2, AFF2, AGTPBP1, APAF1, ARHGAP19, ARHGEF6, ARID2, ATAD2B, ATAD5, ATP6V0A2, BCL2, BCLAF1, BMP2K, BTK, CASP8AP2, CBL, CCDC88A, CCP110, CELF2, CENPC, CEP135, CEP192, CEP350, CHD1, CHST11,
CNTRL, CREB1, CTDSPL2, DCP2, DOCK11, DYRK1A, EEIG2, ELF2, EPC2, FAM76B, FLT3, HIPK1, IKZF1, INTS6L, IREB2, JARID2, KAT6A, KDM2B, KIF2A, MBTD1, MED13L, MIS18BP1, MLC1, MS4A3, MSL2,
MTF2, MYB, N4BP2, NCKAP1L, NIN, NIPBL, NSD3, OSBPL8, PAN3, PAXBP1, PCF11, PCM1, PDE7A, PDS5B, PHIP, PIK3CG, PIKFYVE, POU2F1, PPIP5K2, PRKCB, PRP4K, QKI, RBM26, RIF1, RNF138,
RSBN1, SENP6, SFMBT2, SLC25A40, SMCHD1, SP4, SPAST, SPN, ST8SIA4, STAG2, STRN, TET3, TMEM170B, TOP2B, TOPBP1, TRIM33, USP48, USP49, WAC, ZBTB34, ZEB2, ZGRF1, ZNF100, ZNF107, ZNF273,
ZNF431, ZNF708
